unfertilized egg
Danio rerio, ZFIN single-gene phenotypes, by affected structure or process

A female gamete where meiosis has progressed to metaphase II and is able to participate in fertilization.  In zebrafish specified to be outside the body.

Identifier: ZFA:0001570
Synonyms: activated oocyte; egg
Parent terms: is a anatomical entity; is a cell
Aspect: zebrafish anatomy

Genes whose perturbation gives this phenotype (14):
- bncr (bouncer): (absent) bncr<vbc1/vbc1> (AB/TL) ZDB-PUB-180908-2
- zfyve26 (zinc finger, FYVE domain containing 26): (cytoplasm opaque) zfyve26<p96re> ZDB-PUB-140627-5; (egg chorion elevation) zfyve26<p96re> ZDB-PUB-140627-5
- fads2 (fatty acid desaturase 2): (unsaturated fatty acid biosynthetic process disrupted) AB + CRISPR3-fads2 ZDB-PUB-220424-13
- gsdf (gonadal somatic cell derived factor): (decreased amount) gsdf<b1279/b1279> ZDB-PUB-170901-4
- kif5ba (kinesin family member 5B, a): (increased amount) kif5ba<ae12/ae12> (AB) ZDB-PUB-150809-7; (posterior region increased distribution) kif5ba<ae12/ae12> (AB) ZDB-PUB-150809-7; (microtubule disorganized) kif5ba<ae12/ae12> (AB) ZDB-PUB-150809-7; 5 more
- galt (galactose-1-phosphate uridylyltransferase): (decreased amount) galt<zf2029/zf2029> ZDB-PUB-170916-4; (decreased amount) galt<zf2028/zf2028> ZDB-PUB-170916-4
- bmpr2b (bone morphogenetic protein receptor type 2b): (decreased diameter) bmpr2b<umo26/umo26> (AB) ZDB-PUB-201020-25; (decreased amount) bmpr2b<umo26/umo26> (AB) ZDB-PUB-201020-25
- macf1a (microtubule actin crosslinking factor 1a): (cytoplasm mislocalised) macf1a<p6cv/p6cv> ZDB-PUB-100910-17; (decreased size) macf1a<p6cv/p6cv> ZDB-PUB-100910-17; (malformed) macf1a<p6cv/p6cv> ZDB-PUB-100910-17; 1 more
- birc5b (baculoviral IAP repeat containing 5b): (meiotic spindle bent) birc5b<p1aiue> ZDB-PUB-130605-11; (microtubule bundle absent) birc5b<p1aiue> ZDB-PUB-130605-11
- egf (epidermal growth factor): (decreased amount) egf<umo20/umo20> (AB) ZDB-PUB-220204-3
- nebel: (pseudocleavage decreased occurrence) nebel<t23/t23> ZDB-PUB-180418-2
- pax2a (paired box 2a): (decreased amount) pax2a<szu2/szu2> ZDB-PUB-201002-185
- buc (bucky ball): (positional polarity) buc<p106re/p106re> ZDB-PUB-080630-14; (malformed) buc<p106re/p106re> ZDB-PUB-080630-14
- wwtr1 (WW domain containing transcription regulator 1): (chorion micropyle formation arrested) wwtr1<fu55/fu55> ZDB-PUB-181018-2; (lacks all parts of type unfertilized egg chrorion micropyle) wwtr1<fu55/fu55> ZDB-PUB-181018-2
